Organism: Canis lupus familiaris
Source: Gene Ontology annotations
Aspect: biological process
Evidence codes: IBA biological aspect of ancestor; IEA electronic annotation

Genes annotated directly (1):
- ZCCHC3 (zinc finger CCHC-type containing 3): involved in, IBA; IEA

GO term: detection of virus
The series of events in which a stimulus from a virus is received and converted into a molecular signal.
Identifier: GO:0009597
Parent terms: is a response to virus
